Organism: Mus musculus
Source: Alliance of Genome Resources curated wild-type expression
Aspect: anatomical structure

Genes expressed here (12):
- Lgi3 (leucine-rich repeat LGI family, member 3): (TS23, RNA in situ) PMID:21267068
- Frmd5 (FERM domain containing 5): (TS23, RNA in situ) PMID:21267068
- Muc16 (mucin 16): (TS23, RNA in situ) PMID:21267068
- Nell2 (NEL-like 2): (TS23, RNA in situ) PMID:21267068
- Cd55b (CD55 molecule, decay accelerating factor for complement B): (TS23, RNA in situ) PMID:21267068
- S100a10 (S100 calcium binding protein A10 (calpactin)): (TS21, RNA in situ) PMID:41155247
- Dact1 (dishevelled-binding antagonist of beta-catenin 1): (TS23, RNA in situ) PMID:21267068
- S100a1 (S100 calcium binding protein A1): (TS21, RNA in situ) PMID:41155247
- Trim2 (tripartite motif-containing 2): (TS23, RNA in situ) PMID:21267068
- Adam12 (ADAM metallopeptidase domain 12): (TS23, RNA in situ) PMID:21267068
- Jtb (jumping translocation breakpoint): (TS19, RNA in situ) PMID:41155247; (TS21, RNA in situ) PMID:41155247
- Podn (podocan): (TS23, RNA in situ) PMID:21267068

Further genes annotated to more specific terms (3):
Isl1, Tbx18, Wt1

Structure: midgut mesentery
Identifier: EMAPA:16721
Parent terms: part of midgut; part of gut mesentery
Child terms with annotated genes: midgut dorsal mesentery (3)
